Relations of Homo sapiens SPATA31E1 in MSigDB transcription factor motif sets, through Pathway Commons

SPATA31E1 has its expression controlled by LEF1; MAZ.